NUP153 (Homo sapiens): relations recorded in curated interaction databases

NUP153 interacts with AAAS (IntAct/BioGRID) [PMID 26496610]; ACE2 (BioGRID) [PMID 36057605]; ACTC1 (BioGRID) [PMID 30890647]; ADARB1 (BioGRID) [PMID 32433965]; AIM2 (IntAct/BioGRID) [PMID 25665578]; AIMP2 (BioGRID) [PMID 35546148]; APC (IntAct/BioGRID) [PMID 20936779]; ARFGAP2 (BioGRID) [PMID 35831314]; ARPP19 (BioGRID) [PMID 35831314]; ATF1 (BioGRID) [PMID 35831314]; ATP8B1 (IntAct) [PMID 35044719]; B9D2 (IntAct/BioGRID) [PMID 26638075]; BAP1 (BioGRID) [PMID 35446349]; BICD2 (BioGRID) [PMID 35831314]; BIRC3 (BioGRID) [PMID 30948266]; BRCA1 (BioGRID) [PMID 14578343, 26831064, 34591612]; BRD4 (BioGRID) [PMID 31239290, 32416067]; BTRC (BioGRID) [PMID 36199071]; C1QBP (BioGRID) [PMID 22939629]; CAMK4 (IntAct/BioGRID) [PMID 32707033]; CCNF (BioGRID) [PMID 33729478, 36114006]; CDCA2 (IntAct/BioGRID) [PMID 26496610]; CENPC (IntAct/BioGRID) [PMID 26496610]; CENPF (HPRD) [PMID 17363900]; CEP192 (IntAct) [PMID 35709258].
NUP153 interacts with CETN2 (BioGRID) [PMID 18172010]; CFTR (IntAct) [PMID 36012204]; CIT (BioGRID) [PMID 31586073]; CLK1 (BioGRID) [PMID 26167880]; CNOT10 (IntAct/BioGRID) [PMID 26496610]; CSTF2 (BioGRID) [PMID 22939629]; CTDSPL2 (IntAct/BioGRID) [PMID 27880917]; CUL3 (IntAct/BioGRID) [PMID 21145461, 35563538]; CUL4B (BioGRID) [PMID 28225217]; CUL9 (BioGRID) [PMID 33705438]; DDX21 (BioGRID) [PMID 35271311]; DEPDC1B (IntAct/BioGRID) [PMID 32203420]; DICER1 (IntAct) [PMID 21858095]; DOT1L (BioGRID) [PMID 35850772]; DPY30 (BioGRID) [PMID 22939629]; DTX2 (BioGRID) [PMID 35198878]; DYNLT1 (BioGRID) [PMID 23840580]; DYRK1A (BioGRID) [PMID 30979931]; E2F1 (BIND) [PMID 12808131]; EEF1B2 (BioGRID) [PMID 22939629]; EGFR (BioGRID) [PMID 24797263]; EGLN3 (BioGRID) [PMID 26972000]; EIF4B (BioGRID) [PMID 22939629]; EIF5A (BioGRID) [PMID 35831314]; EMD (BioGRID) [PMID 34079125].
NUP153 interacts with EPHB2 (IntAct) [PMID 17255949]; ESR1 (IntAct/BioGRID) [PMID 21182205]; ESR2 (BioGRID) [PMID 29509190]; FBXW11 (BioGRID) [PMID 25515538]; FIP1L1 (BioGRID) [PMID 22939629]; FOXA1 (BioGRID) [PMID 27926873]; FUS (BioGRID) [PMID 35831314]; FZR1 (BioGRID) [PMID 33306668]; G3BP2 (IntAct/BioGRID) [PMID 26186194, 28514442]; GATA3 (IntAct/BioGRID) [PMID 34591612]; GLE1 (IntAct/BioGRID) [PMID 26496610]; GRSF1 (BioGRID) [PMID 32645484]; H2BC3 (BioGRID) [PMID 27248496]; H4C1 (BioGRID) [PMID 27248496, 30804502]; H4C11 (BioGRID) [PMID 27248496, 30804502]; H4C12 (BioGRID) [PMID 27248496, 30804502]; H4C13 (BioGRID) [PMID 27248496, 30804502]; H4C14 (BioGRID) [PMID 27248496, 30804502]; H4C15 (BioGRID) [PMID 27248496, 30804502]; H4C16 (BioGRID) [PMID 27248496, 30804502]; H4C2 (BioGRID) [PMID 27248496, 30804502]; H4C3 (BioGRID) [PMID 27248496, 30804502]; H4C4 (BioGRID) [PMID 27248496, 30804502]; H4C5 (BioGRID) [PMID 27248496, 30804502]; H4C6 (BioGRID) [PMID 27248496, 30804502].
NUP153 interacts with H4C8 (BioGRID) [PMID 27248496, 30804502]; H4C9 (BioGRID) [PMID 27248496, 30804502]; HAPSTR1 (BioGRID) [PMID 33660365]; HDAC11 (IntAct/BioGRID) [PMID 23752268]; HERC2 (BioGRID) [PMID 25476789]; HERC5 (BioGRID) [PMID 34147029]; HNRNPU (BioGRID) [PMID 33961781, 35271311]; HTRA4 (IntAct/BioGRID) [PMID 31470122]; IER2 (BioGRID) [PMID 26186194, 33961781]; IFI16 (BioGRID) [PMID 25693804]; IPO5 (BioGRID/HPRD) [PMID 9114010]; IPO7 (IntAct/BioGRID) [PMID 26496610]; KIF14 (BioGRID) [PMID 31586073]; KIFC1 (IntAct/BioGRID) [PMID 26496610, 35271311]; KLHL7 (IntAct/BioGRID) [PMID 26496610]; KPNA1 (IntAct/BioGRID) [PMID 26496610, 33961781, 35271311]; KPNA2 (IntAct/BioGRID/HPRD) [PMID 9275187, 26496610, 28514442, 33961781, 35271311]; KPNA3 (IntAct/BioGRID) [PMID 26496610]; KPNA4 (IntAct/BioGRID) [PMID 26496610, 33060197, 35271311]; KPNA5 (IntAct/BioGRID) [PMID 22810585, 33961781]; KPNA6 (IntAct/BioGRID) [PMID 26496610, 35271311]; KPNB1 (IntAct/BioGRID/HPRD) [PMID 10202161, 10749866, 11266456, 12894213, 20658144, 21858095 and 3 more]; LARP7 (BioGRID) [PMID 26725010, 29845934]; LMBR1L (BioGRID) [PMID 31073040]; LMNA (IntAct/BioGRID) [PMID 20561986, 22412018, 24927568, 29568061, 32344865, 34079125].
NUP153 interacts with LMNB1 (BioGRID) [PMID 34079125, 35271311]; LRRK2 (IntAct) [PMID 23075850]; MAPK1 (BioGRID) [PMID 17255949]; MAPK14 (IntAct/HPRD) [PMID 17255949]; MAPK3 (BioGRID) [PMID 17255949]; MAPRE1 (BioGRID) [PMID 35271311]; MAX (BIND) [PMID 12808131]; MCM4 (IntAct/BioGRID) [PMID 26496610]; MEA1 (BioGRID) [PMID 22939629]; MEN1 (BioGRID) [PMID 35850772]; MGME1 (BioGRID) [PMID 35831314]; MYC (BIND/IntAct/BioGRID) [PMID 12808131, 17314511, 36424410]; NAA40 (BioGRID) [PMID 33916271]; NCAPD2 (BioGRID) [PMID 22939629]; NCBP1 (IntAct) [PMID 32960270]; NCBP2 (IntAct) [PMID 32960270]; NDC1 (IntAct/BioGRID) [PMID 26496610]; NFKBIA (BioGRID) [PMID 32912968]; NOLC1 (BioGRID) [PMID 35271311]; NOP58 (BioGRID) [PMID 35271311]; NPIPB6 (BioGRID) [PMID 33961781]; NR2C2 (BioGRID) [PMID 30463901]; NUMA1 (BioGRID) [PMID 35271311]; NUP107 (IntAct/BioGRID/HPRD) [PMID 17363900, 22939629, 24927568, 26344197, 26496610, 35831314]; NUP133 (IntAct/BioGRID/HPRD) [PMID 17363900, 24927568, 26496610, 35831314].
NUP153 interacts with NUP155 (IntAct/BioGRID) [PMID 26496610, 34079125]; NUP160 (IntAct/BioGRID) [PMID 24927568, 26496610, 35831314]; NUP188 (IntAct/BioGRID) [PMID 26496610]; NUP205 (IntAct/BioGRID) [PMID 26496610, 35831314]; NUP210 (IntAct/BioGRID) [PMID 26496610]; NUP214 (IntAct/BioGRID) [PMID 26496610]; NUP35 (IntAct/BioGRID) [PMID 24927568, 26496610, 32344865]; NUP37 (IntAct/BioGRID) [PMID 26496610]; NUP42 (IntAct/BioGRID) [PMID 26496610]; NUP43 (IntAct/BioGRID) [PMID 24927568, 26496610, 26912792, 32344865]; NUP50 (IntAct/BioGRID) [PMID 10891500, 22939629, 26186194, 26344197, 26496610, 28514442 and 4 more]; NUP54 (BioGRID) [PMID 22939629]; NUP62 (BioGRID/HPRD) [PMID 11266456, 16730000, 35831314]; NUP85 (IntAct/BioGRID) [PMID 24927568, 26496610]; NUP88 (IntAct/BioGRID) [PMID 26496610, 35831314]; NUP93 (IntAct/BioGRID) [PMID 26496610, 35831314]; NUP98 (IntAct/BioGRID) [PMID 26496610, 35831314]; NUSAP1 (IntAct/BioGRID) [PMID 26186194, 28514442]; NUTF2 (BioGRID) [PMID 15522285, 35271311, 35831314]; NXF1 (IntAct/BioGRID/HPRD) [PMID 10668806, 11073998, 18596238, 20123736, 26496610, 29395067 and 1 more]; NXF2 (IntAct/BioGRID/HPRD) [PMID 11073998, 28514442, 33961781]; NXF2B (IntAct/BioGRID/HPRD) [PMID 11073998, 28514442, 33961781]; OBSL1 (BioGRID) [PMID 24711643]; PAK4 (IntAct) [PMID 29100370]; PHF5A (IntAct/BioGRID) [PMID 24981860].
NUP153 interacts with PIK3C2B (IntAct) [PMID 35044719]; PLEKHA4 (BioGRID) [PMID 31091453]; PNPT1 (BioGRID) [PMID 22939629]; POM121 (IntAct/BioGRID) [PMID 26496610]; POM121C (IntAct/BioGRID) [PMID 26496610]; PPM1D (IntAct/BioGRID) [PMID 27880917]; PPP1CA (IntAct/BioGRID) [PMID 26186194, 26496610, 28514442, 33961781]; PPP1CC (IntAct/BioGRID) [PMID 26186194, 28514442, 30344098, 33961781]; PPP1R13L (IntAct) [PMID 24855949]; PPP1R3B (IntAct/BioGRID) [PMID 26496610]; PRC1 (BioGRID) [PMID 31586073]; PRKCSH (BioGRID) [PMID 22939629]; PSPC1 (BioGRID) [PMID 35271311]; PTGER4 (IntAct/BioGRID) [PMID 28298427]; PTPN2 (BioGRID) [PMID 28675297]; RAE1 (IntAct/BioGRID) [PMID 26496610, 35831314]; RAN (IntAct/BioGRID/HPRD) [PMID 10202161, 24855949, 26344197, 26496610, 28514442, 33961781 and 1 more]; RANBP1 (BioGRID) [PMID 35271311]; RANBP2 (IntAct/BioGRID) [PMID 7603572, 26496610, 35831314]; RANGAP1 (IntAct/BioGRID) [PMID 26496610]; RCC1 (IntAct/BioGRID) [PMID 26496610]; RGPD8 (IntAct/BioGRID) [PMID 26496610]; RHBDD1 (BioGRID) [PMID 31177093]; RHBDF2 (BioGRID) [PMID 31177093]; RNF113A (BioGRID) [PMID 35819319].
NUP153 interacts with RNF43 (BioGRID) [PMID 34702444]; SCAI (BioGRID) [PMID 28700933]; SEC61B (BioGRID) [PMID 32788342]; SEH1L (IntAct/BioGRID) [PMID 26496610]; SENP1 (IntAct/BioGRID) [PMID 26496610]; SENP2 (IntAct/BioGRID/HPRD) [PMID 11896061, 12192048, 26496610]; SIRT6 (BioGRID) [PMID 34244565]; SIRT7 (BioGRID) [PMID 22586326]; SLFN11 (BioGRID) [PMID 33536335]; SLX4 (IntAct) [PMID 19596235]; SMAD2 (HPRD) [PMID 12191473]; SMAD3 (BioGRID/HPRD) [PMID 12917407]; SMARCC2 (IntAct/BioGRID) [PMID 26496610]; SMARCD2 (IntAct/BioGRID) [PMID 26496610]; SMARCE1 (IntAct/BioGRID) [PMID 26496610]; SMPD4 (IntAct/BioGRID) [PMID 26496610]; SNW1 (IntAct/BioGRID) [PMID 20467437]; SPOP (BioGRID) [PMID 32905556]; SREBF2 (IntAct) [PMID 18845677]; SREK1IP1 (IntAct/BioGRID) [PMID 28514442, 33961781]; SSB (BioGRID) [PMID 35271311]; STAG1 (IntAct) [PMID 29867216]; STAG2 (IntAct) [PMID 29867216]; STIP1 (BioGRID) [PMID 33239621]; SUMO1 (IntAct/BioGRID) [PMID 26496610].
NUP153 interacts with SUMO2 (IntAct/BioGRID) [PMID 26496610]; TAF1 (BIND) [PMID 12808131]; TDP1 (BioGRID) [PMID 26186194, 35271311]; TIPARP (BioGRID) [PMID 35439318]; TMEM209 (IntAct/BioGRID) [PMID 26496610]; TMEM214 (IntAct/BioGRID) [PMID 26496610]; TNPO1 (IntAct/BioGRID/HPRD) [PMID 10202161, 21858095, 26496610, 35271311]; TNPO2 (BioGRID) [PMID 35271311]; TP53BP2 (IntAct) [PMID 24855949]; TPR (IntAct/BioGRID/HPRD) [PMID 12802065, 26496610, 31375530, 35831314]; TRIM67 (BioGRID) [PMID 36215168]; TRN-GTT2-1 (BioGRID) [PMID 10202161]; TSR1 (IntAct/BioGRID) [PMID 28514442, 33961781, 35271311]; UBE2I (IntAct/BioGRID) [PMID 26496610]; USP11 (IntAct/BioGRID) [PMID 19615732]; USP20 (IntAct/BioGRID) [PMID 19615732]; VIRMA (BioGRID) [PMID 29507755]; XPO1 (BioGRID/HPRD) [PMID 10202161]; XPO5 (BioGRID/HPRD) [PMID 11777942]; XPO7 (BioGRID/HPRD) [PMID 11024021, 35831314]; XPOT (BioGRID/HPRD) [PMID 12138183, 35831314]; XRCC6 (BioGRID) [PMID 30585729]; YTHDF1 (BioGRID) [PMID 35831314]; ZRANB1 (BioGRID) [PMID 35944360].
NUP153 is in a complex with AAAS (IntAct) [PMID 12791264, 14681455, 23090414, 24315095, 26416747, 27016207 and 3 more]; AHCTF1 (IntAct) [PMID 12791264, 14681455, 23090414, 24315095, 26416747, 27016207 and 3 more]; GLE1 (IntAct) [PMID 12791264, 14681455, 23090414, 24315095, 26416747, 27016207 and 3 more]; NDC1 (IntAct) [PMID 12791264, 14681455, 23090414, 24315095, 26416747, 27016207 and 3 more]; NUP107 (IntAct) [PMID 12791264, 14681455, 23090414, 24315095, 26416747, 27016207 and 3 more]; NUP133 (IntAct) [PMID 12791264, 14681455, 23090414, 24315095, 26416747, 27016207 and 3 more]; NUP155 (IntAct) [PMID 12791264, 14681455, 23090414, 24315095, 26416747, 27016207 and 3 more]; NUP160 (IntAct) [PMID 12791264, 14681455, 23090414, 24315095, 26416747, 27016207 and 3 more]; NUP188 (IntAct) [PMID 12791264, 14681455, 23090414, 24315095, 26416747, 27016207 and 3 more]; NUP205 (IntAct) [PMID 12791264, 14681455, 23090414, 24315095, 26416747, 27016207 and 3 more]; NUP210 (IntAct) [PMID 12791264, 14681455, 23090414, 24315095, 26416747, 27016207 and 3 more]; NUP214 (IntAct) [PMID 12791264, 14681455, 23090414, 24315095, 26416747, 27016207 and 3 more]; NUP35 (IntAct) [PMID 12791264, 14681455, 23090414, 24315095, 26416747, 27016207 and 3 more]; NUP37 (IntAct) [PMID 12791264, 14681455, 23090414, 24315095, 26416747, 27016207 and 3 more]; NUP42 (IntAct) [PMID 12791264, 14681455, 23090414, 24315095, 26416747, 27016207 and 3 more]; NUP43 (IntAct) [PMID 12791264, 14681455, 23090414, 24315095, 26416747, 27016207 and 3 more]; NUP50 (IntAct) [PMID 12791264, 14681455, 23090414, 24315095, 26416747, 27016207 and 3 more]; NUP54 (IntAct) [PMID 12791264, 14681455, 23090414, 24315095, 26416747, 27016207 and 3 more]; NUP58 (IntAct) [PMID 12791264, 14681455, 23090414, 24315095, 26416747, 27016207 and 3 more]; NUP62 (IntAct) [PMID 12791264, 14681455, 23090414, 24315095, 26416747, 27016207 and 3 more]; NUP85 (IntAct) [PMID 12791264, 14681455, 23090414, 24315095, 26416747, 27016207 and 3 more]; NUP88 (IntAct) [PMID 12791264, 14681455, 23090414, 24315095, 26416747, 27016207 and 3 more]; NUP93 (IntAct) [PMID 12791264, 14681455, 23090414, 24315095, 26416747, 27016207 and 3 more]; POM121 (IntAct) [PMID 12791264, 14681455, 23090414, 24315095, 26416747, 27016207 and 3 more]; RAE1 (IntAct) [PMID 12791264, 14681455, 23090414, 24315095, 26416747, 27016207 and 3 more].
NUP153 is in a complex with RANBP2 (IntAct) [PMID 12791264, 14681455, 23090414, 24315095, 26416747, 27016207 and 3 more]; SEC13 (IntAct) [PMID 12791264, 14681455, 23090414, 24315095, 26416747, 27016207 and 3 more]; SEH1L (IntAct) [PMID 12791264, 14681455, 23090414, 24315095, 26416747, 27016207 and 3 more]; TPR (IntAct) [PMID 12791264, 14681455, 23090414, 24315095, 26416747, 27016207 and 3 more].